Organism: Gallus gallus
Source: Gene Ontology annotations
Aspect: biological process
Evidence codes: IBA biological aspect of ancestor; ISS sequence or structural similarity

Genes annotated directly (1):
- MTPN (myotrophin): involved in, IBA; ISS

Further genes annotated to more specific terms (3):
CARMIL1, CRACD, RLTPR

GO term: regulation of barbed-end actin filament capping
Any process that modulates the frequency, rate or extent of barbed-end actin filament capping.
Identifier: GO:2000812
Synonyms: regulation of barbed-end actin capping activity; regulation of barbed-end F-actin capping activity; regulation of plus-end actin filament capping activity; regulation of plus-end F-actin capping activity
Parent terms: is a regulation of actin filament polymerization; is a regulation of actin filament depolymerization
Regulates: regulates barbed-end actin filament capping
Child terms with annotated genes: negative regulation of barbed-end actin filament capping (3)
